Organism: Saccharomyces cerevisiae S288C
Source: Gene Ontology annotations
Aspect: biological process
Evidence codes: IMP mutant phenotype

Genes annotated directly (1):
- CDC48 (AAA family ATPase CDC48): involved in, IMP PMID:23000173

GO term: SCF complex disassembly in response to cadmium stress
The disaggregation of the SCF ubiquitin ligase complex in response to cadmium stress.
Identifier: GO:1990171
Parent terms: is a protein-containing complex disassembly; part of cellular response to cadmium ion
